# mitochondrial DNA depletion syndrome 16B

Organism: Danio rerio
Source: Alliance of Genome Resources disease annotations
Evidence codes: IEA electronic annotation

A mitochondrial DNA depletion syndrome characterized by childhood onset of progressive neuroophthalmic manifestation including optic atrophy, mixed polyneuropathy, spinal and cerebellar ataxia and generalized chorea that has material basis in homozygous mutation in the POLG2 gene on chromosome 17q23.

Associated genes (1):
- polg2 (polymerase (DNA directed), gamma 2, accessory subunit): implicated via orthology, IEA based on POLG2 (Hsa)

Identifier: DOID:0070447
Synonyms: MITOCHONDRIAL DNA DEPLETION SYNDROME 16B (NEUROOPHTHALMIC TYPE); MTDPS16B
Parent terms: is a autosomal recessive disease; is a mitochondrial DNA depletion syndrome; is a choreatic disease; is a polyneuropathy; is a optic atrophy; is a Spinocerebellar Ataxias
